inositol hexakisphosphate kinase activity
Xenopus tropicalis, Gene Ontology annotations

Catalysis of the reaction: ATP + 1D-myo-inositol hexakisphosphate = ADP + diphospho-1D-myo-inositol-pentakisphosphate. The isomeric configuration of diphospho-1D-myo-inositol-pentakisphosphate (PP-IP5) is unknown.

Identifier: GO:0000828
Synonyms: IP6 kinase
Parent terms: is a phosphotransferase activity, phosphate group as acceptor; is a inositol phosphate kinase activity
Aspect: molecular function
Evidence codes: IBA biological aspect of ancestor; IEA electronic annotation

Genes annotated directly (2):
- ppip5k2 (diphosphoinositol pentakisphosphate kinase 2): enables, IEA; IBA
- ppip5k1 (diphosphoinositol pentakisphosphate kinase 1): enables, IEA

Genes annotated directly: enables, IBA (6):
ip6k1, ip6k2, LOC100491113, itpkb, itpkc, itpka
